Organism: Homo sapiens
Source: DIANA-TarBase v9

Targets supported by HITS-CLIP (3):
ASH1L, H4C4, NUP155

microRNA: hsa-miR-6865-5p
